cyclin-dependent protein serine/threonine kinase regulator activity
Xenopus tropicalis, Gene Ontology annotations

Modulates the activity of a cyclin-dependent protein serine/threonine kinase, enzymes of the protein kinase family that are regulated through association with cyclins and other proteins.

Identifier: GO:0016538
Parent terms: is a cyclin-dependent protein kinase regulator activity
Child terms with annotated genes: cyclin-dependent protein serine/threonine kinase inhibitor activity (10); cyclin-dependent protein serine/threonine kinase activator activity (10)
Aspect: molecular function
Evidence codes: IBA biological aspect of ancestor; IEA electronic annotation

Genes annotated directly: enables, IEA; IBA (9):
- ccnb1.2 (cyclin B1 gene 2)
- ccnl1 (cyclin L1)
- ccnb1 (cyclin B1)
- ccnc (cyclin C)
- ccnq (cyclin Q)
- ccnb3 (cyclin B3)
- ccna2 (cyclin A2)
- ccnb2 (cyclin B2)
- ccnh (cyclin H)

Genes annotated directly: enables, IEA (8):
- ccnd2 (cyclin D2)
- ccnk (cyclin K)
- ccnl2 (cyclin L2)
- ccnt1 (cyclin T1)
- ccnt2 (cyclin T2)
- cks1b (CDC28 protein kinase regulatory subunit 1B)
- cks2 (CDC28 protein kinase regulatory subunit 2)
- LOC105947858 (cyclin-O protein B-like)

Genes annotated directly: enables, IBA (14):
ccnp, ccnf, ccnj, ccnd1, cnppd1, ccno, ccna1, ccni2, ccne1, ccnb5, ccni, ccndx, ripply2, ccne2

Further genes annotated to more specific terms (16):
- ankrd42 (ankyrin repeat domain 42)
- asb8 (ankyrin repeat and SOCS box containing 8)
- ccny (cyclin Y)
- ccnyl1 (cyclin Y like 1)
- cdk5r1 (cyclin-dependent kinase 5, regulatory subunit 1 (p35))
- cdk5r2 (cyclin-dependent kinase 5, regulatory subunit 2 (p39))
- cdkn1a (cyclin-dependent kinase inhibitor 1A)
- cdkn1b (cyclin-dependent kinase inhibitor 1B (p27, Kip1))
- cdkn2b (cyclin-dependent kinase inhibitor 2B)
- cdkn2c (cyclin-dependent kinase inhibitor 2C)
- cdkn2d (cyclin-dependent kinase inhibitor 2D)
- cdknx (cyclin-dependent kinase inhibitor xic1)
- hexim1 (hexamethylene bis-acetamide inducible 1)
- LOC100488442 (ankyrin repeat domain-containing protein 63)
- LOC100498128 (cyclin-dependent kinase 5 activator 1)
- mnat1 (MNAT1, CDK activating kinase assembly factor)
